Campylobacter fetus: curated Gene Ontology annotations
Source: UniProt-GOA
Evidence codes: ISS sequence or structural similarity

cell surface (cellular component, GO:0009986)
- eno (Enolase): located in, ISS

cytoplasm (cellular component, GO:0005737)
- eno: located in, ISS

extracellular region (cellular component, GO:0005576)
- eno: located in, ISS

phosphopyruvate hydratase activity (molecular function, GO:0004634)
- eno: enables, ISS
